Decreased natural killer cell-induced killing of target cells
Homo sapiens, Human Phenotype Ontology gene annotations

Abnormal decrease of natural killer (NK) cell cytotoxicity. Assaying NK cytotoxicity involves coculturing NK calls with target cells and measuring the extent of cell death by methods such as luminescence-based (luciferase) assays, biophotonic assays, and flow cytometry-based Cr-release assays.

Identifier: HP:0025808
Parent terms: is a Abnormal natural killer cell physiology

Genes with this phenotype in their diseases (1):
- AK2 (adenylate kinase 2): reticular dysgenesis (OMIM:267500, 1/1)

Genes in whose patients this phenotype was looked for and not seen (1):
- RC3H1 (ring finger and CCCH-type domains 1): hemophagocytic lymphohistiocytosis, familial, 6 (OMIM:618998, 0/1)
